Igf1
Mus musculus, miEAA, miRTarBase mature

microRNAs (14):
- mmu-miR-494-3p
- mmu-miR-329-3p
- mmu-miR-3090-5p
- mmu-miR-346-3p
- mmu-miR-18a-5p
- mmu-miR-362-5p
- mmu-miR-1a-3p
- mmu-miR-362-3p
- mmu-miR-133a-3p
- mmu-miR-3065-5p
- mmu-miR-29b-3p
- mmu-miR-29a-3p
- mmu-miR-15a-5p
- mmu-miR-466i-3p
